microRNA set: EPHB2
Species: Homo sapiens
Database: miEAA, miRTarBase mature

microRNAs (35):
- hsa-miR-1233-5p
- hsa-miR-1249-5p
- hsa-miR-1273h-5p
- hsa-miR-128-3p
- hsa-miR-129-1-3p
- hsa-miR-129-2-3p
- hsa-miR-149-3p
- hsa-miR-150-5p
- hsa-miR-185-5p
- hsa-miR-2116-3p
- hsa-miR-218-5p
- hsa-miR-30b-3p
- hsa-miR-3665
- hsa-miR-3689a-3p
- hsa-miR-3689b-3p
- hsa-miR-3689c
- hsa-miR-4713-5p
- hsa-miR-4728-5p
- hsa-miR-4736
- hsa-miR-4779
- hsa-miR-532-3p
- hsa-miR-6077
- hsa-miR-6778-5p
- hsa-miR-6779-5p
- hsa-miR-6780a-5p
- hsa-miR-6785-5p
- hsa-miR-6797-5p
- hsa-miR-6799-5p
- hsa-miR-6814-5p
- hsa-miR-6883-5p
- hsa-miR-7106-5p
- hsa-miR-7150
- hsa-miR-765
- hsa-miR-92a-3p
- hsa-miR-9500
